Organism: Rattus norvegicus
Source: miEAA, GO Annotations indirect mature

microRNAs (7):
- rno-miR-145-5p
- rno-miR-150-5p
- rno-miR-203a-3p
- rno-miR-21-5p
- rno-miR-29a-3p
- rno-miR-29b-3p
- rno-miR-34a-5p

microRNA set: positive chemotaxis (GO:0050918)
